Organism: Homo sapiens
Source: Harmonizome dataset Phosphosite Textmining Biological Term Annotations
Set type: biological term
Association: protein-biological term associations by occurrence of biological term in abstracts of publications describing phosphosite on protein
Measurement: association by text-mining

Genes (51):
SRC, RB1, JAK1, HDAC2, HDAC7, AKT1, WWOX, CARM1, POLR2A, NCOA2, PPARA, PGR, LIPE, ACACA, RHOA, NUP50, FDX1, TP53, JAK2, MAGEA11, GSK3B, CYP17A1, NUP153, NCOA1, DAXX,
NR3C1, WNK4, STAR, FOXO1, RXRA, NOS3, NR5A1, STAT1, TBC1D4, STAT3, MAPK3, SGK1, MAFA, FKBP4, NR1I2, NCOA3, ESR2, SHC1, ESR1, MAPK1, BAD, PRKD1, RPS6KB1, MAPK14, PRKAA1,
MYC

Gene set: steroid
Any of naturally occurring compounds and synthetic analogues, based on the cyclopenta[a]phenanthrene carbon skeleton, partially or completely hydrogenated; there are usually methyl groups at C-10 and C-13, and often an alkyl group at C-17. By extension, one or more bond scissions, ring expansions and/or ring contractions of the skeleton may have occurred. Natural steroids are derived biogenetically from triterpenoids. (Chemical Entities of Biological Interest Ontology, CHEBI_35341)
